GOBP_APOPTOTIC_DNA_FRAGMENTATION
Mus musculus, MSigDB 2026.2.Mm, GO biological process

apoptotic DNA fragmentation

Exact source: GO:0006309

Members (23):
Il6 Hsf1 Dffb Nmnat1 Apaf1 Cck Endog Gata5 Cidea Dnase2a Casp3 Igfbp3 Aifm1 Bax Vps54 Dffa Nme1 Dnase2b Foxl2 Dnase1l3 Exog Blvra Dicer1
